Organism: Mus musculus (genes given as human orthologs)
Source: Harmonizome dataset ENCODE Histone Modification Site Profiles (part 2 of 3)
Set type: histone modification site profile
Association: gene-histone modification site profile associations by modification of histone near gene in cell line
Measurement: histone DNA-binding by ChIP-seq

Genes, continued:
IER5L, CDO1, RCN2, RNF34, RPF1, PINX1, TBCCD1, TMEM98, RDH13, GRK6, BICC1, CYSLTR1, RNF40, H2BC27P, RWDD2B, GGNBP2, SRC, RPS3A, CBR4, CCNY, ANKRD2, TP53BP2, STX16, PUSL1, PPP1R11,
CIC, FANCL, TANC1, NEDD4L, UBR2, KIRREL1, CLN3, PPP1CC, PRELID3B, PSMD10, SYNJ2BP, BORCS6, THNSL1, SPECC1L, PIGL, DERL2, BTBD3, SUN1, DUSP28, PDE7A, RCOR3, APOBR, RNF114, GNA11, NIT2,
CFAP418, CBX4, INTS15, LPAR2, RAD54L, ANP32A, SMS, U2AF1, GRHPR, WEE1, DUSP11, SATB2, TMEM39B, ARID1B, PSMB1, NCKAP5, WIPF2, H3C2, SREBF2, ORMDL1, SKP2, CTXN1, NEK6, EFEMP1, SOCS1,
KIZ, FEM1C, ZBTB2, NPR3, OGA, GDF1, RCOR2, TET3, GSTM2, EMX2OS, SNORA21, TAF6, HOXD8, KLHL7, DHX34, HOXA3, ANKFY1, DNAJC9, USP3, RPS6KA5, TNPO1, HAPSTR1, MDM4, CAPZB, IREB2,
CDC42BPA, ZNF266, TTC32, MPHOSPH6, NIBAN2, EIF3E, DYNLT2B, PTPRK, RFWD3, COQ8B, NVL, POLA1, SCO2, DDB1, SPCS1, AMT, SEPTIN2, BCS1L, H6PD, BIRC3, PSMC6, MPP1, ZNF277, CAPG, NDUFS7,
NBR1, SF3A2, CHI3L1, MTSS1, PFN2, SUGT1, FAM50A, SBDS, TMEM70, H4C6, NIPSNAP2, DHFR, HOXD10, HADHB, GARRE1, YEATS2, RDX, GLIS2, ZC3H6, ITGA11, TEX14, HLTF, PPP4R1, ORC4, CDC40,
ZBTB39, CENPT, SMAD6, CDC42EP5, SDC2, SNAP23, FARP2, PI4KB, AMOTL1, NARS2, PMF1, TENT5A, HADHA, PDSS2, MTRES1, PCGF2, ACOT13, YIPF6, TSPAN9, STRADA, TATDN3, EAF1, FAM3A, PGPEP1L, TP53,
PSMC3, ASXL3, MFAP4, DCLRE1B, TRIM8, FIP1L1, NEIL3, MEGF9, GTSE1, EIF3D, ARTN, SPATS2L, ZNRF1, AKIP1, ZC3H14, TM2D2, SNRNP35, SNORD45C, EIF2AK1, TNFAIP1, MESD, GSTM4, BRMS1L, UBQLN1, TXNDC15,
ST3GAL2, SLC75A1, OSBPL9, VAMP3, SLC35E2A, CENPL, AHSA1, PSMA8, ZDHHC20, TOMM20, PMM2, FBN1, NDUFB6, MID1IP1, CDC42EP4, CRLF1, RPL39, SMIM3, CCT4, TCEAL1, KDM7A, CNOT8, RNPEP, CPEB4, MAST3,
ZHX2, COPS7A, RCC2, GPRC5C, CAPNS1, TMEM41B, RAB11A, SLC30A7, RAI14, BMP4, COX15, MMGT1, DDX20, DAG1, ADCK5, FAM219B, ACTR5, IFITM5, SLC25A25, FBXO7, RPRD1A, GORAB, C20orf96, ESCO1, ZNF488,
CHURC1, FRMD6, NADK, THYN1, C9orf43, MAP4, FBXO5, AZIN1, PHETA1, OXGR1, SPRY2, KDELR1, CPE, UCKL1, FIRRM, SRF, MPPE1, GTF2A1L, POMT2, PGGHG, ILRUN, RPL19, CIP2A, SYAP1, ST8SIA1,
SMARCD3, ZNF668, MED12, TMEM101, SUZ12, TIMM8B, UBTD2, PTBP1, ORC1, PTPN21, ANKRD26, GNG5, H1-2, CEP41, SLC19A3, GLT8D2, DNAJB2, PRICKLE1, GPHN, PRAF2, CSNK2B, LMO4, AFMID, TRIB2, SIRT7,
ITPRIP, LRRCC1, TRIAP1, ARID2, RIMKLB, KDM5C, TMEM94, KLHL20, GPX7, ETV3, GTF2IRD2, PGAP2, H2AC6, OTUD5, EPC1, MRPL57, TRIM44, LEPROT, PAQR6, ATP5IF1, RRP7A, TRPM4, PPP6C, COPB2, CLHC1,
RPL6, FKBP9, SPR, ZDHHC8, C14orf119, RPS5, ALDH4A1, PABPC4L, ADD3, SLC38A1, MIR214, HMGXB3, NUS1, ADAMTS5, MED17, S100B, BCL2L1, ABCB8, LRP5, CYS1, TOPORS, ERG28, PSMD3, GSTO2, ATXN2L,
TMEM63A, IFT52, ACIN1, API5, HNRNPU, TRMT11, SAAL1, TNRC6A, ACAA2, BZW2, MED1, SPATA17, RBM7, RPRD1B, AHDC1, MICOS10, RPL37, CMTM5, IFT70B, DAXX, CDK5, ZNF326, LRRC57, P4HA1, TIMM44,
PRDM5, HIPK2, BTN2A2, GART, HYOU1, MDC1, SKIDA1, RNF2, INHA, AFG3L1P, NTAN1, PELI2, TYK2, GTPBP4, HEY1, CLDN8, VGLL3, USP10, RCHY1, UBE3C, DVL3, HYI, STAU2, PEX16, UBXN6,
STARD3NL, MRPL40, USP49, SYN3, SRSF11, SIRT6, NEGR1, TMEM198B, KATNBL1, PRDX2, ENY2, EFNB2, USF2, HES6, CDK17, KIAA0586, MGAT5, MAT2A, INO80, ARHGEF11, ACY1, DCUN1D1, ANTXR1, MRPL33, SLC25A1,
LAYN, SDHB, GZF1, H1-10, SFRP2, TBC1D25, SRP9, IFT20, PEF1, DNAJC10, CHRNG, CCND2, TMED10, APLNR, GLIPR2, NFIA, LRTOMT, CUEDC1, FOSL2, RAPH1, POLR1HASP, LYRM1, TGIF1, RPS25, MGP,
MEG3, ZNF398, ATG13, RASL11A, UNC5C, XRCC3, MRPL58, NUP85, KHNYN, TRIM59, RHOG, ATP8B2, MYL4, MYRFL, TMEM200B, WDCP, ACVR2A, ARL15, SERPINB9, SESN1, CYFIP1, ZGPAT, YPEL2, TEX22, TBCA,
ISG20L2, FBXL5, DCLK1, TMEM123, CUL1, RPGRIP1L, NAT10, POLR3F, GTF3C4, TADA3, SOBP, RAPGEF6, RNF103, PFDN5, FLCN, U2AF2, RPL7, NISCH, SNORA44, DCUN1D3, APH1A, RNF217, NSMAF, NOL7, RPL10,
AKT2, RIMOC1, EEF1G, MRPL36, TOR1AIP1, COASY, PIGG, RFC4, PTN, CDC37, CDK16, C1orf174, TSHZ2, G2E3, ATP5MG, VEGFB, CANX, PAFAH1B2, MEAK7, ATOSA, TSSC4, SPEN, NCBP2, ATOH8, CCDC120,
HNRNPH3, RAB1A, GIN1, H2AC8, SEC61A1, SP4, CHAC2, SUGP2, FAF1, LRIG1, S100PBP, RPS16, TBX5, DYNC2I2, TRIM27, PAIP1, MTX2, CPSF4L, FBF1, PITHD1, SDHAF1, MAP1B, PPIE, WASHC4, RARB,
WNT11, SNORD96A, LSR, KDM5A, AGK, TFAM, TMTC2, ACAP2, FADD, YPEL1, PLS3, DIPK2A, CEP44, RPL37A, MIR100, CLTRN, BCL6, SAMTOR, UBN1, RPS2, MTCH1, SORD, SRSF2, ATL3, BCL11A,
CDNF, C1QTNF1, RPL13A, GTF2F1, LTBP3, PCDH7, TPBG, FAXC, LDHB, TRPS1, RBMXL1, B3GALT4, PRC1, CGGBP1, RANBP9, LRRC75A, CARM1, TEN1, DUS3L, ELF1, ADAM5, ASXL1, SLC39A13, ERRFI1, PIGB,
CHCHD4, DUS4L, PROSER1, EMSY, CENPO, NDUFS3, LPGAT1, UFC1, B9D2, LOX, CHSY3, PNP, PTCH1, NMD3, PPIL3, STRN4, UPRT, ABI1, SNX24, SIX2, ZFYVE26, LRRK1, RPL24, TIPIN, TMSB4X,
PAPPA, SH3BP5, MSTO1, MAPK8IP3, BKGD, ATRN, SLC46A1, MXD3, RNF138, TGFBRAP1, PLAGL2, KIF20B, COL25A1, ZSWIM9, TSLIG1, MTBP, GAR1, FANCI, SNRPE, YWHAG, HNRNPA3, ZSCAN21, MED14, DNAJB12, DYNC1I2,
SERPING1, USP7, TBC1D15, ARHGAP10, NUDT21, TPRA1, PPP1R3C, ZBTB26, CPT1A, ANKMY2, SCD, SEMA6D, EIF1B, LNPK, CD164, OARD1, MIR219A1, CBX5, HMBS, ADGRA3, H2AC20, CDH3, STK32C, DCN, CTHRC1,
TMEM43, EPN1, L3MBTL3, KCTD11, PBXIP1, HILPDA, FRMD4B, USP47, PHF1, KLHL17, ZCCHC3, DNAJA1, GTF2B, ZNF454, C12orf60, TCF12, TAF12, OTUD4, HAND2, TNFSF9, ROCK2, ALDH3A1, ZBTB21, LMBR1L, RPS15,
RUSF1, PIDD1, SCML2, BLM, RAPGEF2, DHX9, ECSCR, BCL3, SNORD32A, FZD1, ZCCHC7, CDC25A, PAXBP1, SNORD52, PSAT1, SECISBP2, TMEM210, CTLA4, PURG, MIR3960, ZMYND8, P3H3, HIF1A, APIP, ANP32E,
MTFR1, ARMC8, ERMP1, RNPC3, AKT1, TCF25, SLC39A6, NIPA2, TJP1, FAM193A, CNP, PRXL2C, DAND5, STX18, CCL25, KNTC1, PLEKHA5, SFPQ, UBE2R2, CRAMP1, DDAH2, NUMB, MIR484, SLC25A24, METTL23,
AMER1, MRAS, ANKRD16, S1PR1, TXNDC2, ELMOD3, MAPK1IP1L, CCT6B, MPND, FUT2BP, ETV4, ZNF275, BAZ1A, RRP1B, GATAD1, AGBL5, DDX59, MED25, CAPRIN1, KCNK7, GORASP2, NPR2, SMAD3, GATC, NIPA1,
UBAC2, H3-3A, BEND3, EGLN1, BLCAP, SH2B1, PPP2CB, RRP8, MRM3, CEBPD, HACD1, CALCOCO1, TK1, BBX, HK2, CXXC5, MALAT1, DHRS7B, PURB, NDUFB10, SAPCD2, RAD21, ARG1, GPATCH2, MIOS,
LHX2, ERCC6L2, COMT, BNIP2, TMEM240, TMEM230, PARP2, ITPR3, CBARP, AP1M1, EIF4B, MTSS2, PARD3, SLC4A8, NUCB1, PIAS3, HMGA1, NSUN4, HYCC2, SOX9, BRD3, IPO9, SESN2, PSAP, ATF7,
COPS4, DIXDC1, TMEM119, C6orf89, MRPL1, RNF41, GSK3B, WDR5B, SAR1A, AP3M1, C9orf85, CKLF, TBC1D2, COX20, TMED2, PIP4K2B, SF3B4, IGSF3, UBE2E3, PANK1, MFSD8, BCO1, XPNPEP2, TMPPE, ARFGEF1,
FZR1, DSTYK, PABIR1, KXD1, ZIC5, PBX3, C4orf33, ZCCHC14, H2BC9, EMG1, GAS1, SOD2, HOXA11, ZNF669, GNG2, CPPED1, MGME1, RNF130, MIX23, SZRD1, HUS1, N4BP2L2, LONRF1, ARHGEF25, LYSMD2,
SLC25A4, E2F3, TRUB2, PKD1, SLC25A13, ATP6V1D, TATDN1, TAF15, EGFL6, VEGFC, TFB2M, ZNF280C, FRAT2, ZNF496, PECR, ERBIN, TSNAX, TMTC4, RBPJL, TEF, FMNL3, PODNL1, GMDS, FSBP, SNX15,
EWSR1, MED16, HMGCLL1, TECR, RAB2A, RPN2, COXFA4, EDC3, KCNMB4, CDKN2AIP, HEMK1, NICN1, HYAL2, SCARNA17, RDH14, TEK, TSLIG2, MLF2, RPS7, CDC20, TIMM10, USP1, FBH1, GRIK5, SNHG8,
ZBTB9, TSPAN12, RADIL, MCAT, GSPT1, SLC9A6, EXO5, ARL4D, CASC3, RNH1, PTPA, STAM2, HDHD2, SOWAHC, FZD7, SMIM15, CHAMP1, AUTS2, GFPT2, PTGFRN, ABL2, AP1G1, FTH1, CDCA2, PQBP1,
RNF6, RAD51B, TLK2, FBXO38, PHIP, GPR85, ARL6IP6, RAI1, PANX1, MBD3, RARG, GPRASP3, TMED9, MPDU1, BTBD2, CTSB, HNRNPUL2, NAA80, RNASEK, DMTF1, CCNT1, CCN1, LSG1, ACAA1, FN3KRP,
C11orf68, SLC22A17, VCL, DDX28, MPPED2, SNORD100, MEN1, CCDC59, SMCHD1, DSEL, TBC1D22A, IKBKG, ABHD4, GLRX, THAP3, CCDC6, TAF4, FBXL12, MON1B, KHK, MCMBP, SNORD61, VPS37D, ARHGAP23, MIR148B,
COQ10A, PPIP5K2, EZH2, SURF6, DDIAS, ARIH1, U2AF1L4, TFAP4, MAP2K2, THBS3, C6orf118, DIS3, FOXJ2, TAF9B, MVK, SNORD15A, DNAJB1, TDRD3, FHIT, LPAR4, ESYT2, SKA2, HSPA12B, METTL4, IRX5,
DHRS4, ILK, SMC4, CDKL5, DOCK11, ZWILCH, POLE4, CHM, CFLAR, CPQ, SCAI, USP25, ATP5F1A, TUBA1A, HAUS3, SRPK1, PCOLCE, RABIF, TBC1D32, PM20D2, ARMCX3, SLC2A10, GPAT4, LAMTOR1, PROM1,
DROSHA, FDFT1, GDF11, PCBP2, FBLIM1, PHLDB2, STAM, BET1L, GLT8D1, RPS15A, TMEM253, MID1, PLIN3, FLOT1, PLEKHO2, KCMF1, GOLGA3, SFXN4, ZNF565, CNKSR3, TVP23A, EIF4G3, HOXA10, POLR3GL, FILIP1L,
GATAD2A, GUK1, EEF2, MYBL1, DPP3, SERPINB6, ECH1, UGDH, MYCL, KIF18B, MIDN, MIR5100, DHPS, PCNX1, TMOD4, ZNF648, ANXA5, TSACC, NFKB1, CTR9, USP19, TTLL5, KRIT1, URB1, SBF2,
DNAI7, USP51, CCNI, STT3A, SLC4A7, METTL8, ZBED4, SERINC3, DDX3X, FHOD1, NOCT, SAMM50, MLH1, EHMT2, MMP11, ADSS2, NFAT5, TMEM50A, ACOX1, MIR210, OXCT1, KIN, PDZRN3, GPSM2, RAB34,
HNRNPM, ZFR, RBM19, CBR1, FYB1, EEF1B2, INCA1, ZSWIM8, PNRC2, THSD7A, SELENOP, KBTBD2, MOV10, FUBP1, CCDC62, NXN, LRIG2, STXBP5, CCDC92, OGFOD1, UBE4A, PACRG, TATDN2, DAB2IP, IFT80,
NUDCD1, SEC24D, TMEM245, NR1D2, EFNB3, PDK1, GMPS, UBA7, LYPLAL1, KIF9, SWT1, CLCC1, MCCC2, TUSC1, PI4K2B, ITGA8, RGL1, COL16A1, AHCY, CDKL3, ZRANB2, AGO3, NSRP1, LRRC42, PKM,
MBTPS2, DTL, SMIM14, PSMA7, MVB12B, NDUFA7, RAB3GAP1, ZNF248, DGLUCY, NEO1, PLAG1, ATG12, PTX3, MKKS, KCNQ1OT1, H1-5, SET, SELENOW, KPNA1, ANKRD52, ZNF207, SWSAP1, FAAP100, PIH1D2, MAT2B,
SEPTIN6, SCD5, THSD4, ANKRD23, NCAPG, POM121, PHACTR4, ADAMTS6, SH3BP5L, GASK1A, EIF3J, CFL2, CTNNAL1, DBI, BLMH, GADD45GIP1, FBXL4, RPL27, RABGGTB, ACSS3, MTMR3, DRC8, MTCH2, PFAS, CD151,
UBA52, SNORD38A, IGHMBP2, KCNJ15, WBP2, PSME2, RHOT2, COL26A1, ANKZF1, SPRED2, NOP56, DCBLD1, USF3, MAGEE2, NDST1, ASF1A, PRP4K, TBXA2R, UQCRQ, SERINC1, AKAP8, RANBP2, FAM120C, EIF2A, PFKM,
PHLDB1, NEK11, MAN2C1, GEM, GNL3L, CNNM3, PTPN23, BRIP1, ETAA1, PLEKHG5, TRIM5, CLP1, PABIR2, BMPR2, ZNF263, IZUMO4, MRRF, ENPP3, CSNK1G1, CDC27, STPG2, DDX19A, PSTPIP1, WNT5A, IFI35,
PGF, EVX2, RPL8, DNAAF2, ELOVL5, CHMP3, ARFGAP1, RABEP1, CDK14, ORMDL3, TSHZ1, PAFAH1B1, MIS18BP1, CNBP, CDK5RAP2, MYH9, RAP1B, ESRP2, MINK1, STOML3, AK4, MSL3, DCPS, FAM234A, MIR22HG,
LBH, RPP14, LEF1, OSGEP, GLUL, CASP2, UTP14C, DCHS1, GDF9, GPCPD1, VPS35, GANC, SNCA, KATNAL2, PTPN14, AMD1, ELK4, MAGI1, MTF1, TEX9, ZFAND6, TM9SF4, PRIMPOL, PRRC2B, LACTB,
PSMB4, RNF169, MTNAP1, NEMP1, ZBTB18, STXBP4, PRKCE, NUDT1, PHLDA3, POLR3C, PEG3, VKORC1, UBQLN2, RPS6KA3, MIR23A, TTC17, ZC3H7A, ZNF367, HOOK3, DIDO1, ESD, IFT172, HDAC11, COMMD8, TAF1D,
HACL2, LRRC15, WDR55, FBXO9, ZNF12, KAT14, FERMT2, UPF3B, ANKRD13C, MIR152, TFAP2B, ACTG1, RNF122, GPX8, SLC50A1, ZNF474, RBSN, SSB, PPP2R2A, KIAA2013, SART1, RETREG3, RANBP17, TRIM23, ATXN7,
KLHDC10, POMGNT1, CHST3, IGDCC4, EPHB4, GNPTG, PAICS, BBS2, SDHA, DDX3Y, CDH24, SPTY2D1, MYBPC1, PIAS1, AVEN, HSPB6, RFX1, ZNF236, LBR, KLF4, EEF1D, SLC25A40, IGF2-AS, ACBD5, KDM2A,
BTBD19, SNORD73B, ZDHHC1, G3BP2, POU2F1, MGAT4B, SRR, CCN4, RIC1, AKAP1, CCDC14, POLR3K, EMX2, TARBP2, ATN1, ATP1B3, STIM2, FBXO45, SEC23B, WDR45, CENPC, SULT1A1, MNT, RPS19, SLC35A3,
CENPK, SYDE2, SLC18B1, DNAJB14, LRATD2, MNMIP1, PRRT2, BRCA1, ARMC7, SEC63, PHLPP1, RPRD2, VWA1, WAPL, HINT3, INTS2, SUCO, BTBD7, SNORD58B, TINF2, FUT1, RPL31, TNFRSF14, C1GALT1, RAB27B,
ANKRD37, RAD51C, MX2, C10orf88, PI4K2A, PPIH, EMC1, ATL2, CUL5, CCNF, TOP1MT, FBXL14, ITM2A, VASN, SIGMAR1, BCAP31, TMEM53, TAB2, NDUFS2, CEP15, MASP1, GTF2A1, GLI2, TMED7, DCTN4,
L2HGDH, HTRA2, SRP19, DYNLRB1, RABL3, KRT14, CD24, SSC5D, SEMA4C, ADAM17, SPATA2, GET3, ZFP37, COL18A1, RHBDD3, CASKIN2, ATXN7L3B, GGA1, CDKN2C, MAP3K12, MECOM, RPPH1, KLHL13, SF3B2, CPEB3,
TMEM167B, DTYMK, PURA, RAB5IF, THAP6, TBCK, KERA, TARDBP, DNAJB4, NUP155, SIDT2, MYPOP, ATP9B, NEXN, SERP1, NR2C2, DCAF1, ARHGDIA, ADCY4, VPS72, C1D, SLC44A3, METTL18, JMJD8, PNO1,
ARHGEF17, LSM1, ZRANB3, GOLM2, SORT1, EIF4A3, KPNA3, YAE1, DNAJC7, CEP19, DRP2, MBOAT7, PDXDC1, ZKSCAN1, LOC81691, EPC2, PHF14, ARMC9, BAK1, FAM228B, ZBTB8A, DLEU2, COX6A1, COG3, ATF1,
HEPACAM, ACOT1, PPARD, B3GALT6, CEMIP2, METTL9, TACC3, ZFHX3, INTS6L, JPT2, MAP3K2, RBM27, FUS, FLRT3, CFAP298, RRAD, PDCD4, ZNF595, TUBA1B, COMMD1, CHD2, ACLY, GPR137, MICB, ZNF142,
THOC2, ZC3H12C, FGFRL1, PARD6A, TAB1, USP15, BSDC1, ANAPC5, POLK, MYL6B, ADSL, GMPPA, DBNL, PRDM9, SRSF9, HLA-DMA, SCAMP1, AP3B1, ZNF212, TRUB1, SH3RF2, CAMTA2, MINPP1, SNRPD1, FUZ,
RSPRY1, ACVR1, DNAJC13, ZNF208, CCDC17, RIC8B, PIGM, FRZB, BCKDK, TMT1A, SIRT4, DNAJA2, ZBTB41, WDR53, SMURF1, ADAMTS4, TRIP10, VAPA, DNAJC24, HIRA, MRPL13, ZBTB1, MTRF1L, TPRKB, CD47,
RNF5, AFF1, POLR2I, NSA2, SNX4, HMMR, SMIM24, RPL13, ZMYM2, RASSF1, HDIP1, DACT3, KIF1B, C18orf32, TCAF1, CCDC191, ZNF205, UBC, CLCF1, HEATR3, ZNF180, NR1D1, SOX17, SLC2A1, USP42,
MRPS12, ZBED5, ZIC2, MCM2, ASAP2, DCLRE1A, PRPF38A, SLC25A3, BMPR1A, NEK1, NCBP1, MEIS1, TRPV1, NHSL1, CDKAL1, NDUFAF5, ADAT3, GALNT1, CEP57L1, KIF3C, MMS19, PHF13, PIK3R2, PANX3, LUZP1,
MYOF, ST8SIA2, CHKB, MACROH2A1, LUC7L3, ZMYM6, ATP13A1, PMM1, PSMG4, GAL3ST4, MED24, PCNA, MANF, FBXO10, MDN1, ADAR, KLF13, PSMD13, RSRC2, ORC6, PEA15, LOC100652824, H1-6, KIF5B, ZNF292,
PLPP5, ZNF799, CYP2W1, PCM1, ZNF628, TXNDC12, ARHGAP1, MIPOL1, NCOA4, DDX31, NEDD8, PDE5A, PAXIP1, ZFC3H1, HDGFL3, ZNF583, ZNF629, TRMT10A, C11orf71, GPRASP1, CRAT, UTP15, WDR83, CDK13, DENND4B,
EMC4, BAALC, CCDC34, BTF3L4, PHGDH, NAF1, CTSK, ZNF566, ANGPTL1, HMCN1, HADH, ZNF175, CAB39, LARP4B, GLTPD2, POLR2M, PRPF6, TRA2B, TOR1AIP2, TPGS1, CLEC2D, LRP12, CDH2, ADH5, CEP164,
ANKRD17, IGSF10, SEMA3B, ZBED6, SIVA1, LGALS3BP, NAT8, SLC22A15, GNG11, H3C10, HTT, ZNF676, TUBB2B, SESN3, LUC7L2, B4GALT4, MAGEE1, KIAA0232, ISLR, APBB2, ACTR8, DTNB, PPM1G, RPL7L1, ZSCAN22,
SORBS3, ENOX2, POLR3G, NDUFB2, HAPLN1, HSPH1, DRAP1, ZCCHC2, UQCRB, SYVN1, EIF2AK2, TYW1, USP22, CERS6, MAIP1, CSNK2A1, DBR1, BRF1, TULP4, PCDH11X, ITGB8, MCL1, TPT1, MICALL1, UHRF1,
ARHGAP32, ZFP41, SLC35E1, RPL23A, MIA2, COL17A1, DPEP1, SEPTIN11, SEC23A, KLHL22, CEP57, MBOAT2, PIGA, NUTF2, NOP2, ATAD2B, ADAM9, SMARCD2, CABIN1, TSLIG3B, NQO2, DDX11, RHBDF1, CBFA2T2, METRNL,
HNRNPD, PYCARD, ZNF319, CDC42BPG, TTK, TGFBR1, ECHS1, RNF181, GABBR1, IMMT, OSBP, ATP6V0C, HERPUD2, TSC22D2, PAK4, MYLK3, PIK3IP1, DPYSL2, CTDP1, MCM8, PTK7, TMEM116, CS, HEPH, MASTL,
PAQR8, SF3A1, RASSF9, HSDL2, MARK3, EMILIN1, UBE2I, GSTM1, SNORA3A, MAP2K7, TBC1D2B, TIMP2, CHADL, RPS29, CAGE1, B4GALT3, BTBD1, ATP6V1E1, LMBRD1, MAPK1, ADCK2, DAAM1, ANAPC13, FAM184A, FGF21,
CPSF7, FBLN2, CEP295, HFE, FAM227A, COLEC12, DLG4, CACFD1, RABL6, TMX1, DCAF8, C7orf25, EIF4H, ZNF729, DAZAP2, ANKHD1, RNFT1, FDXACB1, ABCC10, ALKBH5, ETV6, MAD1L1, TRMT1L, HAUS4, ENTREP3,
ZBTB24, ELOB, CENPB, TMEM216, FN1, SPRED1, STAT6, GOLGA7, ZBTB12, COX18, CDYL2, BRSK1, XKR5, STK38, SCARF2, FBXL20, SH3BP1, MBTD1, CEPT1, NAV1, PPP6R3, ZNF346, AQP1, TUBA1C, EDRF1,
HNRNPR, TSGA10, ECRG4, NAA16, CHST15, TET2, ARL14EPL, GJB3, SNRNP70, MRPL34, TYMS, CTC1, COL4A6, NINJ2, RRP9, NOP53, SHOX2, HMGXB4, PPP4R2, FKBP4, CAPN7, UBE2V2, PTGER1, CILK1, EHMT1,
MRPL54, UTP20, FGFR1, ADGRG1, TM9SF1, DNAJC19, PHYH, STEEP1, CXCL14, MED7, ZNF438, FLYWCH2, PLA2G7, GLG1, NT5M, CMTM6, GDPD5, ST6GALNAC3, KCTD10, STK16, EIF1AX, H4C4, R3HDM1, PCBP1, NFKBIL1,
PDCD2, MRPL17, TLE5, ZNF362, PRR11, MIR423, APPL2, FAM216A, CDK11B, ZNF726, ECI1, NUP214, RAD9A, JMJD7, ZUP1, DENND1B, EIF5A, SPSB4, PHAX, NUP58, RNF141, TPM4, ITPKC, ORC5, CERT1,
C5orf15, VASH1, HOXD9, TTL, HAUS8, MAP2K1, CXXC4, FAM120B, SLC20A2, PPP3CA, AHI1, UPF3A, LTBP1, FGFR1OP2, PGRMC2, TRMT2B, C11orf58, PKIG, SUMO1, TKFC, FBXL15, PIGW, PAPSS1, SKIL, TMEM60,
MTF2, PBK, TTC7B, AP1AR, TSR1, SNX21, EMILIN3, JAG1, USP48, INO80D, LIPT2, PSMD5, PKP4, IQCE, RABGEF1, CEP68, PRKAB1, NGDN, NOLC1, TMEM147, CRYZ, MROH8, SRSF1, RB1CC1, TTC9C,
RNF14, DHRS13, FBXO28, TMEM165, ICE2, MTMR12, ROMO1, SELENOI, NDN, ASCC3, ZNF613, YBEY, MMP2, KBTBD3, SCAMP2, PLEKHA4, PRKAR2A, SNORD49B, UBE2D3, PRDX3, CYP20A1, KCTD15, CTTN, SNORD49A, SNHG9,
IFT25, RTCB, PUS1, USP21, CHD3, PDGFD, RAB23, PRELP, DCDC2C, SPATA6, COL12A1, DPF2, H2BC13, ZFP1, RALGPS1, ARMH1, MCM6, SLC7A11, TSR3, TMEM169, PIK3R1, ZC4H2, BMP2, DYNLL1, IFT140,
IRS2, SEC61B, MTERF3, OSR2, SCAF8, CCNH, RPL11, SUPT7L, DUSP18, CREB5, DCAF17, SLC7A6OS, IRF2BP2, FAM168A, TBX6, FEZ2, GPSM1, DCP1A, EIF5B, SSBP3, SNAPC5, BPNT1, TIGD2, H3C3, PSMG2,
MTMR4, UBE2Q1, KCTD13, KCNJ2, NFKBIA, NHEJ1, GNG3, UBA6, CCNB1, PGM2, ZNF281, PATJ, CRLF3, LAMTOR2, MAP3K3, ADK, TGOLN2, EVC, RNF126, UBXN7, XRN2, RTN3, ELMO3, LPCAT4, LAMC1,
POLM, MIR574, MATN1, SLC35F5, COX6B2, KCNQ5, PALS2, SMCR8, UBR4, RAB5A, PGAP3, HNRNPA2B1, TXLNB, ADISSP, CHMP2A, ZCCHC8, IGFBP3, PWP2, FMNL2, DICER1, FYTTD1, MIR301B, REXO1, FMC1, USP34,
ZFHX4, TOPBP1, ELP5, MPZL3, PUM1, VPS51, CERS2, LPP, CNOT9, IGFBP5, CPT1C, PCNX3, ZNF592, PSME3, CLK3, MICU3, ZNF827, TUBGCP2, MCOLN1, TMEM218, NDUFB9, YRDC, PSD, H3C1, CMTM3,
KANK4, CKS1B, CEP20, CA14, GPX1, LSM14A, KRTCAP3, PRMT9, XRCC2, BCDIN3D, BRCC3, ERAP1, COPG2, AGPAT5, MSH6, THAP12, PEG10, PWWP3B, LDLRAD3, MADD, LXN, IGF1R, ZNF76, MECP2, SSRP1,
USP24, CCDC28A, ACSL4, USP40, LRRC8A, ZNF513, AANAT, RUFY1, HSPBP1, CCAR1, CEP76, IER3, TLN1, DVL2, ISYNA1, PEX11B, LYRM7, TNRC6C, ERCC6L, RNF149, LPAR1, NME4, ATXN2, TFEB, HINT2,
RHBDL2, SMAD2, ISOC1, TIMCC, ZNF410, IRF2, ZNF646, HMG20A, PHF21A, MBLAC2, PABPC5, TSTD2, PHKA2, TMEM79, INVS, ZFP3, PRDX1, ARHGAP28, ARL6, MIR432, CCNK, ULK4, UXT, ARID4B, TMEM203,
C5orf52, RERE, FIGN, NXPE2, YBX1, SHROOM3, ZBTB7B, FAM13C, C2CD5, TAMALIN, ANKRD40, TUT1, ING4, VPS37B, TMEM126B, VPS25, AUP1, CBL, UBE2F, GNA13, SLC25A18, SLC71A1, ZBED3, TMEM132A, SAC3D1,
NEAT1, DDRGK1, XRN1, HNRNPH1, CCT8, TMEM65, NUP205, PDHX, PWWP2A, COX4I1, ARL8A, ATXN7L2, GMPR2, UAP1, CCDC71L, SERPINF1, UQCC1, TLE3, GPN2, VAT1, PBX2, ATP2B1, AIRN, QTGAL, SNX3,
PSMB5, ZNF414, USPL1, BRD10, SELENOK, PPDPF, FHIP2A, RREB1, LLGL1, IGF1, LIG1, NFYB, SH3TC1, TWIST1, TMEM59L, ERH, TXNDC16, OGFRL1, DELE1, TWIST2, JRK, HSPA8, ATP5PF, FASTKD4, ATF7IP,
CDC37L1, TOX4, STARD6, CSPG4, CEP83, SEC16A, ZC3H18, SNORA52, RPS24, MZT1, F8A1, C17orf100, DDX49, QSER1, ARHGAP21, FES, SS18, TTLL4, IVNS1ABP, INTS8, CTCF, GABARAP, LMNA, MAP3K1, SLC25A16,
CTDSPL, DLC1, SPRY1, PSMD14, TOP2A, RBM10, RBM25, HHAT, MIEF2, MOCS3, NPHP3, DHX57, TAFAZZIN, THOC7, PCNP, PRRG2, NFS1, PKP3, CCDC85B, PIP4P1, SNX17, ATP5MF, NDUFS1, PPP1R8, CLMP,
FGFR2, CELSR1, LCA5, UCHL3, PRPF4, NDUFB4, GGA2, PCED1A, IBA57, MIR136, DRAXIN, GLI1, NOL12, MCEE, GARS1, RPP38, CTSL, DZIP3, PKNOX1, RPL22L1, FGD4, DHX36, SHC1, DAW1, ARPC4,
MIR675, CCAR2, KLF16, ABHD11, ARFIP1, LVRN, PAPOLA, ACTN1, RRM1, BMPR1B, BCAM, TBX18, NXF1, B3GALT5, SLITRK6, YY1, SDHAF2, ZKSCAN8, BARD1, RABEP2, SMC1A, UBE3B, C6orf47, HSD17B10, EMP1,
CLIC4, TSEN54, CUTC, FBXO33, MSH2, H4C9, SACM1L, SP8, PANK3, ORC3, YWHAB, MEGF6, ZMIZ1, FCGRT, MRM2, CSTF2T, TRAF7, PDK3, FASTK, FJX1, KRABD3, EIF6, ELN, ATP5MC1, KAT8

Set: H3K27ac_limb_mm9_1
